Organism: Homo sapiens
Source: Harmonizome dataset Biocarta Pathways
Set type: pathway
Association: protein-pathway associations from curated pathways
Measurement: association by literature curation

Genes (15):
NCOA3 RARA RXRA GTF2F1 NR3C1 GTF3A NCOA1 GTF2A1 HDAC3 GTF2E1 GTF2B KAT2B NCOA2 NCOR2 POLR2A

Gene set: nuclear receptors coordinate the activities of chromatin remodeling complexes and coactivators to facilitate initiation of transcription in carcinoma cells
Link: http://cgap.nci.nih.gov/Pathways/BioCarta/h_rarrxrPathway
